ferredoxin-NADP+ reductase activity
Mus musculus, Gene Ontology annotations

Catalysis of the reaction: 2 reduced [2Fe-2S]-[ferredoxin] + NADP+ + H+ = 2 oxidized [2Fe-2S]-[ferredoxin] + NADPH.

Identifier: GO:0004324
Synonyms: ferredoxin-NADP reductase activity
Parent terms: is a ferredoxin-[NAD(P)H] reductase activity
Aspect: molecular function
Evidence codes: IBA biological aspect of ancestor; IEA electronic annotation; ISO sequence orthology; ISS sequence or structural similarity

Genes annotated directly (1):
- Fdxr (ferredoxin reductase): enables, ISS; IBA; ISO; IEA
